Organism: Macaca mulatta
Source: Gene Ontology annotations
Aspect: cellular component
Evidence codes: IBA biological aspect of ancestor; IEA electronic annotation

Genes annotated directly (8):
- SMCR8 (SMCR8-C9orf72 complex subunit): part of, IEA
- ULK1 (unc-51 like autophagy activating kinase 1): part of, IEA
- SESN2 (sestrin 2): part of, IEA
- C9orf72 (C9orf72-SMCR8 complex subunit): colocalizes with, IEA
- ATG101 (autophagy related 101): part of, IBA; IEA
- TBC1D5 (TBC1 domain family member 5): colocalizes with, IEA
- RB1CC1 (RB1 inducible coiled-coil 1): part of, IEA; IBA
- ATG13 (autophagy related 13): part of, IEA; IBA

GO term: Atg1/ULK1 kinase complex
A protein complex consisting of Atg1 (or Atg1 homologs e.g. ULK1, ULK2 in mammals) and Atg13 along with other proteins that regulate its function (e.g. Atg17 in yeast or RB1CC1(FIP200) in mammals). This complex has serine/threonine protein kinase activity and is involved in autophagosome formation.
Identifier: GO:1990316
Synonyms: ATG1 kinase complex; ATG1-ATG13 complex; ATG1/ULK1 signaling complex; Atg1p signalling complex; autophagy-initiation complex; ULK complex
Parent terms: is a serine/threonine protein kinase complex; part of cytoplasm
